Gene list: Gross Motor Development Delay
Species: Homo sapiens
Database: Harmonizome dataset DisGeNET Gene-Disease Associations
Link: https://www.disgenet.org/browser/0/1/0/C1837658
Set type: disease
Association: gene-disease associations curated from genetic association studies
Measurement: genetic association by data aggregation from genome-wide association and other genetic association studies

Genes (115):
- ADCY5 (adenylate cyclase 5)
- AGRN (agrin)
- AK9 (adenylate kinase 9)
- AMPD2 (adenosine monophosphate deaminase 2)
- ANTXR2 (ANTXR cell adhesion molecule 2)
- ASXL1 (ASXL transcriptional regulator 1)
- ATP6V1A (ATPase H+ transporting V1 subunit A)
- BIN1 (bridging integrator 1)
- BRSK2 (BR serine/threonine kinase 2)
- CACNA1A (calcium voltage-gated channel subunit alpha1 A)
- CAMK2A (calcium/calmodulin dependent protein kinase II alpha)
- CAMK2B (calcium/calmodulin dependent protein kinase II beta)
- CENPT (centromere protein T)
- CFL2 (cofilin 2)
- CHRNA1 (cholinergic receptor nicotinic alpha 1 subunit)
- CHRNB1 (cholinergic receptor nicotinic beta 1 subunit)
- CHRND (cholinergic receptor nicotinic delta subunit)
- CHRNE (cholinergic receptor nicotinic epsilon subunit)
- CHST3 (carbohydrate sulfotransferase 3)
- CLCN7 (Cl-/H+ antiporter 7)
- CLP1 (cleavage factor polyribonucleotide kinase subunit 1)
- CLPB (ClpB family mitochondrial disaggregase)
- CNTNAP2 (contactin associated protein 2)
- COG4 (component of oligomeric golgi complex 4)
- COL11A2 (collagen type XI alpha 2 chain)
- COL13A1 (collagen type XIII alpha 1 chain)
- COL1A1 (collagen type I alpha 1 chain)
- COL1A2 (collagen type I alpha 2 chain)
- COL2A1 (collagen type II alpha 1 chain)
- COL6A1 (collagen type VI alpha 1 chain)
- DLAT (dihydrolipoamide S-acetyltransferase)
- DNAJC19 (DnaJ heat shock protein family (Hsp40) member C19)
- DNM2 (dynamin 2)
- DOK7 (docking protein 7)
- DSE (dermatan sulfate epimerase)
- DYNC1H1 (dynein cytoplasmic 1 heavy chain 1)
- DYRK1A (dual specificity tyrosine phosphorylation regulated kinase 1A)
- EP300 (EP300 lysine acetyltransferase)
- ERLIN2 (ER lipid raft associated 2)
- ETHE1 (ETHE1 persulfide dioxygenase)
- F11 (coagulation factor XI)
- FGF3 (fibroblast growth factor 3)
- FKRP (fukutin related protein)
- FLRT1 (fibronectin leucine rich transmembrane protein 1)
- FLVCR1 (FLVCR choline and heme transporter 1)
- FOXP1 (forkhead box P1)
- FTSJ1 (FtsJ RNA 2'-O-methyltransferase 1)
- GALE (UDP-galactose-4-epimerase)
- GJC2 (gap junction protein gamma 2)
- GLS (glutaminase)
- GRIA3 (glutamate ionotropic receptor AMPA type subunit 3)
- HARS1 (histidyl-tRNA synthetase 1)
- HOXA1 (homeobox A1)
- HUWE1 (HECT, UBA and WWE domain containing E3 ubiquitin protein ligase 1)
- IRF2BPL (interferon regulatory factor 2 binding protein like)
- ITPR1 (inositol 1,4,5-trisphosphate receptor type 1)
- KIDINS220 (kinase D interacting substrate 220)
- KIF14 (kinesin family member 14)
- KLC2 (kinesin light chain 2)
- KMT2A (lysine methyltransferase 2A)
- KY (kyphoscoliosis peptidase)
- LRP4 (LDL receptor related protein 4)
- LRP5 (LDL receptor related protein 5)
- LZTR1 (leucine zipper like post translational regulator 1)
- MECP2 (methyl-CpG binding protein 2)
- MECR (mitochondrial trans-2-enoyl-CoA reductase)
- MFN2 (mitofusin 2)
- MTMR14 (myotubularin related protein 14)
- MTOR (mechanistic target of rapamycin kinase)
- MUSK (muscle associated receptor tyrosine kinase)
- MYF6 (myogenic factor 6)
- MYH7 (myosin heavy chain 7)
- NAA10 (N-alpha-acetyltransferase 10, NatA catalytic subunit)
- NONO (non-POU domain containing octamer binding)
- NPC2 (NPC intracellular cholesterol transporter 2)
- NPHP1 (nephrocystin 1)
- NSD1 (nuclear receptor binding SET domain protein 1)
- OPHN1 (oligophrenin 1)
- OTUD6B (OTU deubiquitinase 6B)
- PAK3 (p21 (RAC1) activated kinase 3)
- PHKA2 (phosphorylase kinase regulatory subunit alpha 2)
- PHKG2 (phosphorylase kinase catalytic subunit gamma 2)
- PIEZO2 (piezo type mechanosensitive ion channel component 2)
- PLEC (plectin)
- POMT2 (protein O-mannosyltransferase 2)
- PPP2R1A (protein phosphatase 2 scaffold subunit Aalpha)
- PTCRA (pre T cell antigen receptor alpha)
- PTEN (phosphatase and tensin homolog)
- PURA (purine rich element binding protein A)
- RAPSN (receptor associated protein of the synapse)
- RUBCN (rubicon autophagy regulator)
- RYR1 (ryanodine receptor 1)
- SCN2A (sodium voltage-gated channel alpha subunit 2)
- SCN4A (sodium voltage-gated channel alpha subunit 4)
- SELENOI (selenoprotein I)
- SELENON (selenoprotein N)
- SETD5 (SET domain containing 5)
- SLC6A3 (solute carrier family 6 member 3)
- SMC1A (structural maintenance of chromosomes 1A)
- SMPD1 (sphingomyelin phosphodiesterase 1)
- SPG11 (SPG11 vesicle trafficking associated, spatacsin)
- STIM1 (stromal interaction molecule 1)
- SUCLA2 (succinate-CoA ligase ADP-forming subunit beta)
- SYNE1 (spectrin repeat containing nuclear envelope protein 1)
- TAF1 (TATA-box binding protein associated factor 1)
- THAP11 (THAP domain containing 11)
- TK2 (thymidine kinase 2)
- TNNT1 (troponin T1, slow skeletal type)
- TPO (thyroid peroxidase)
- TRIP11 (thyroid hormone receptor interactor 11)
- TRMU (tRNA mitochondrial 2-thiouridylase)
- TTN (titin)
- UBE2A (ubiquitin conjugating enzyme E2 A)
- USP7 (ubiquitin specific peptidase 7)
- WDR45 (WD repeat domain 45)
